Organism: Homo sapiens
Source: Enrichr library DisGeNET
Set type: genes associated with a disease
Resource: https://www.disgenet.org

Genes (96):
ABCC8, AGPAT2, AIP, ASCL1, BCL10, BDNF, BIRC3, BSCL2, CACNA1S, CAV1, CDH23, CLCF1, COL6A1, COL6A2, COL6A3, CRLF1, CTC1, DDC, DKC1, DST, EDN3, ELP1, FGFR3, FOS, FOXP1,
FUCA1, GABRA3, GDNF, GPR101, HEXB, HINT1, HLA-B, HMBS, HNF1A, HNF4A, HPGD, IGH, IGHMBP2, IKBKG, IL12B, JAK2, JUP, KCNJ11, KCNJ18, KIF1A, KIF1B, KLC2, KRT1, KRT14, KRT16,
KRT17, KRT5, KRT6A, KRT6B, KRT9, LIFR, MALT1, MAP2K1, MAP2K2, MEN1, MLX, MPL, NHP2, NLRC4, NLRP3, NOP10, PARN, PHOX2B, PPARG, PRNP, PSMB8, RET, RETREG1, RTEL1, SCN11A,
SCN9A, SDHB, SDHC, SDHD, SERPINB7, SLC18A2, SLCO2A1, SLURP1, SPR, SUCLG1, TAT, TERC, TERT, THPO, TINF2, TP53, UCP2, USB1, VHL, WNK1, WRAP53

Set: Hyperhidrosis disorder
